chondroitin sulfate binding
Bos taurus, Gene Ontology annotations

Binding to chondroitin sulfate, a glycosaminoglycan made up of two alternating monosaccharides: D-glucuronic acid (GlcA) and N-acetyl-D-galactosamine (GalNAc).

Identifier: GO:0035374
Parent terms: is a glycosaminoglycan binding; is a sulfur compound binding
Aspect: molecular function
Evidence codes: IDA direct assay; IEA electronic annotation; ISS sequence or structural similarity

Genes annotated directly (7):
- RTN4RL1 (reticulon 4 receptor like 1): enables, IEA
- ANXA6 (annexin A6): enables, IDA PMID:9545337
- PTPRS (protein tyrosine phosphatase receptor type S): enables, IEA
- IMPG1 (interphotoreceptor matrix proteoglycan 1): enables, ISS
- PTN (pleiotrophin): enables, ISS
- AMBP (alpha-1-microglobulin/bikunin precursor): enables, ISS
- ANXA4 (annexin A4): enables, IDA PMID:9545337

Shown not to apply (1):
- ANXA5 (annexin A5): enables, IDA PMID:9545337
